# outer stripe of outer medulla

Organism: Mus musculus
Source: Alliance of Genome Resources curated wild-type expression
Aspect: anatomical structure

Genes expressed here (164):
- 0610005C13Rik: (TS28, RNA in situ)
- Aadac: (TS28, RNA in situ)
- Aadat: (TS28, RNA in situ)
- Aard: (TS28, RNA in situ)
- Acaa2: (TS28, RNA in situ)
- Acadm: (TS28, RNA in situ)
- Acox2 (acyl-Coenzyme A oxidase 2, branched chain): (TS28, RNA in situ)
- Acsl1: (TS28, RNA in situ)
- Acsm1: (TS28, RNA in situ)
- Actc1: (TS28, RNA in situ)
- Adh1: (TS28, RNA in situ)
- Afm: (TS28, RNA in situ)
- Agt: (TS28, RNA in situ) PMID:9039002; (TS27, RNA in situ) PMID:9039002
- Akr1c6: (TS28, RNA in situ)
- Aldh1l1: (TS28, RNA in situ)
- Aldh9a1: (TS28, RNA in situ)
- Aldoa: (TS28, RNA in situ)
- Aldob: (TS28, RNA in situ)
- Anpep: (TS28, RNA in situ)
- Ap1m2: (TS28, RNA in situ)
- Apom: (TS28, RNA in situ)
- Aqp1: (TS28, RNA in situ); (TS28, immunohistochemistry)
- Aqp11: (TS28, RNA in situ)
- Ass1: (TS28, RNA in situ)
- Atp1b1: (TS28, RNA in situ)
- Atp6v1e1: (TS28, RNA in situ)
- Azgp1: (TS28, RNA in situ)
- Bdh2: (TS28, RNA in situ)
- Bsnd (barttin CLCNK type accessory beta subunit): (TS28, RNA in situ)
- C130073F10Rik: (TS28, RNA in situ)
- C1qbp: (TS28, RNA in situ)
- C1qtnf3: (TS28, RNA in situ)
- Ca4: (TS28, RNA in situ)
- Ccnd1: (TS28, RNA in situ)
- Cd83: (TS28, RNA in situ)
- Cdh11: (TS28, RNA in situ)
- Cgref1: (TS28, RNA in situ)
- Clcnka: (TS28, RNA in situ)
- Clcnkb: (TS28, RNA in situ)
- Cldn10: (TS28, RNA in situ)
- Cldn6: (TS28, RNA in situ)
- Clrn3: (TS28, RNA in situ)
- Col18a1: (TS28, RNA in situ)
- Coxfa4 (cytochrome c oxidase associated subunit FA4): (TS28, RNA in situ)
- Ctnnb1: (TS28, RNA in situ)
- Cyp2j5: (TS28, RNA in situ) PMID:10364221
- Cyp2j6: (TS28, RNA in situ)
- Cyp4a12a: (TS28, RNA in situ)
- Cyp4a12b (cytochrome P450, family 4, subfamily a, polypeptide 12B): (TS28, RNA in situ)
- Cyp7b1: (TS28, RNA in situ)
- Dld: (TS28, RNA in situ)
- Dlst: (TS28, RNA in situ)
- Dnajc22: (TS28, RNA in situ)
- Eci2: (TS28, RNA in situ)
- Entpd5: (TS28, RNA in situ)
- Eps8: (TS28, RNA in situ)
- Ezr: (TS28, RNA in situ)
- Fabp3 (fatty acid binding protein 3, muscle and heart): (TS28, RNA in situ)
- Fbp1 (fructose bisphosphatase 1): (TS28, RNA in situ)
- Fggy: (TS28, RNA in situ)
- Fmo2: (TS28, RNA in situ)
- Folr1: (TS28, RNA in situ)
- Gad1: (TS28, RNA in situ)
- Gclc: (TS28, RNA in situ)
- Gcm1: (TS28, knock-in reporter) PMID:12351183
- Gcnt1: (TS28, RNA in situ)
- Gk: (TS28, RNA in situ)
- Glul: (TS28, RNA in situ)
- Gm2a: (TS28, RNA in situ)
- Gpi1: (TS28, RNA in situ)
- Gpx6: (TS28, RNA in situ)
- Gss: (TS28, RNA in situ)
- Gsta1: (TS28, RNA in situ)
- Hhex: (TS28, RNA in situ)
- Hoxa13: (TS28, RNA in situ)
- Hpgd (hydroxyprostaglandin dehydrogenase 15 (NAD)): (TS28, RNA in situ)
- Hsd3b5: (TS28, RNA in situ)
- Itga7: (TS28, RNA in situ)
- Kcnj1: (TS28, RNA in situ)
- Kcnj15: (TS28, RNA in situ)
- Klhdc8a: (TS28, RNA in situ)
- Lamb1: (TS28, RNA in situ)
- Lig1: (TS28, RNA in situ)
- Lrp2: (TS28, RNA in situ)
- Ly6a: (TS28, RNA in situ)
- Mdh1: (TS28, RNA in situ)
- Me3 (malic enzyme 3, NADP(+)-dependent, mitochondrial): (TS28, RNA in situ)
- Mmrn1 (multimerin 1): (TS28, RNA in situ)
- Mt1: (TS28, RNA in situ)
- Mtcl1: (TS28, RNA in situ)
- Mtss1: (TS28, RNA in situ) PMID:12482861
- Napsa: (TS28, RNA in situ)
- Ndel1: (TS28, RNA in situ)
- Negr1: (TS28, RNA in situ)
- Nr1h4: (TS28, RNA in situ)
- Nudt19: (TS28, RNA in situ)
- Pepd: (TS28, RNA in situ)
- Pipox: (TS28, RNA in situ)
- Plau: (TS28, RNA in situ)
- Por: (TS28, RNA in situ)
- Prdx1: (TS28, RNA in situ)
- Prnp (prion protein): (TS28, RNA in situ)
- Prss8: (TS28, RNA in situ)
- Ptch1: (TS28, RNA in situ)
- Pter: (TS28, RNA in situ)
- Rbm47: (TS28, RNA in situ)
- Rcc1: (TS28, RNA in situ)
- Serpina1c (serine (or cysteine) peptidase inhibitor, clade A, member 1C): (TS28, RNA in situ)
- Slc12a1: (TS28, RNA in situ) PMID:7573490; (TS28, RNA in situ)
- Slc12a8: (TS28, RNA in situ)
- Slc16a10: (TS28, RNA in situ)
- Slc16a7: (TS28, RNA in situ)
- Slc17a3: (TS28, RNA in situ)
- Slc18a1: (TS28, RNA in situ)
- Slc19a1: (TS28, RNA in situ)
- Slc22a12: (TS28, RNA in situ)
- Slc22a13: (TS28, RNA in situ)
- Slc22a19: (TS28, RNA in situ)
- Slc22a22: (TS28, immunohistochemistry) PMID:20448048
- Slc23a1 (solute carrier family 23 (nucleobase transporters), member 1): (TS28, RNA in situ)
- Slc25a3: (TS28, RNA in situ)
- Slc25a5: (TS28, RNA in situ)
- Slc27a2: (TS28, RNA in situ)
- Slc33a1 (solute carrier family 33 (acetyl-CoA transporter), member 1): (TS28, RNA in situ)
- Slc35a3: (TS28, RNA in situ)
- Slc3a1 (solute carrier family 3, member 1): (TS28, RNA in situ)
- Slc47a1: (TS28, RNA in situ)
- Slc5a1: (TS28, RNA in situ)
- Slc5a3: (TS28, RNA in situ)
- Slc60a2a: (TS28, RNA in situ)
- Slc67a1: (TS28, RNA in situ)
- Slc6a13: (TS28, RNA in situ)
- Slc6a18: (TS28, RNA in situ)
- Slc6a19: (TS28, RNA in situ)
- Slc6a20b: (TS28, RNA in situ)
- Slc7a13: (TS28, RNA in situ)
- Slc7a9: (TS28, RNA in situ)
- Slc9a8: (TS28, RNA in situ)
- Slco1a1: (TS28, RNA in situ)
- Slco1a6: (TS28, RNA in situ)
- Slco4c1: (TS28, RNA in situ)
- Snrpa1: (TS28, RNA in situ)
- Sord (sorbitol dehydrogenase): (TS28, RNA in situ)
- Spp1: (TS28, RNA in situ)
- Syne4: (TS28, RNA in situ)
- Tcn2: (TS28, RNA in situ)
- Tinag: (TS28, RNA in situ)
- Tmem176a: (TS28, RNA in situ)
- Tmt1b: (TS28, RNA in situ)
- Tpi1: (TS28, RNA in situ)
- Trmt10c: (TS28, RNA in situ)
- Ttr: (TS28, RNA in situ)
- Txnl1: (TS28, RNA in situ) PMID:16438969
- Ube4b (ubiquitination factor E4B): (TS28, RNA in situ)
- Ugt1a2: (TS28, RNA in situ)
- Ugt1a6b: (TS28, RNA in situ)
- Ugt2b34: (TS28, RNA in situ)
- Ugt2b37: (TS28, RNA in situ)
- Umod (uromodulin): (TS28, immunohistochemistry); (TS28, RNA in situ)
- Uqcrc1: (TS28, RNA in situ)
- Uqcrh: (TS28, RNA in situ)
- Vil1: (TS28, RNA in situ)
- Vill: (TS28, RNA in situ)
- Zfp7: (TS28, RNA in situ)

Further genes annotated to more specific terms (6):
Fxyd2, Lyplal1, Slc22a2, Slc6a15, Sostdc1, Tnnc1

Identifier: EMAPA:29663
Parent terms: part of outer renal medulla
Child terms with annotated genes: loop of Henle of outer stripe of outer medulla (151)
